miRNA mediated inhibition of translation
Homo sapiens, miEAA, miRPathDB GO Biological process mature

microRNAs (44):
hsa-let-7a-5p, hsa-let-7e-5p, hsa-miR-103a-3p, hsa-miR-106a-5p, hsa-miR-107, hsa-miR-125b-5p, hsa-miR-126-5p, hsa-miR-130a-3p, hsa-miR-130b-3p, hsa-miR-148a-3p, hsa-miR-148b-3p, hsa-miR-152-3p, hsa-miR-17-5p, hsa-miR-182-5p, hsa-miR-185-5p, hsa-miR-195-5p, hsa-miR-19a-3p, hsa-miR-20a-5p, hsa-miR-20b-5p, hsa-miR-21-5p, hsa-miR-212-3p, hsa-miR-26a-5p, hsa-miR-29b-1-5p, hsa-miR-301a-3p, hsa-miR-301b-3p,
hsa-miR-320c, hsa-miR-323a-3p, hsa-miR-34c-3p, hsa-miR-3619-3p, hsa-miR-3666, hsa-miR-382-3p, hsa-miR-4295, hsa-miR-4509, hsa-miR-454-3p, hsa-miR-4700-5p, hsa-miR-4776-5p, hsa-miR-4795-3p, hsa-miR-484, hsa-miR-652-3p, hsa-miR-6782-3p, hsa-miR-6804-5p, hsa-miR-92a-2-5p, hsa-miR-96-5p, hsa-miR-99a-5p
